GOBP_GANGLIOSIDE_CATABOLIC_PROCESS
Homo sapiens, MSigDB 2026.2.Hs, GO biological process

ganglioside catabolic process

Exact source: GO:0006689

Members (10):
- ARSA (arylsulfatase A)
- GLB1 (galactosidase beta 1)
- NEU2 (neuraminidase 2)
- NEU1 (neuraminidase 1)
- HEXA (hexosaminidase subunit alpha)
- NEU3 (neuraminidase 3)
- NEU4 (neuraminidase 4)
- GM2A (ganglioside GM2 activator)
- PSAP (prosaposin)
- HEXB (hexosaminidase subunit beta)
